Organism: Homo sapiens
Source: miEAA, NPInter mature

microRNAs (37):
hsa-miR-126-3p, hsa-miR-1298-5p, hsa-miR-150-3p, hsa-miR-151a-3p, hsa-miR-151b, hsa-miR-1913, hsa-miR-1914-3p, hsa-miR-193b-3p, hsa-miR-2116-3p, hsa-miR-2355-5p, hsa-miR-24-2-5p, hsa-miR-3127-5p, hsa-miR-3143, hsa-miR-3179, hsa-miR-324-3p, hsa-miR-328-3p, hsa-miR-342-3p, hsa-miR-377-3p, hsa-miR-421, hsa-miR-4314, hsa-miR-450b-3p, hsa-miR-486-3p, hsa-miR-518a-3p, hsa-miR-518b, hsa-miR-518c-3p,
hsa-miR-518d-3p, hsa-miR-518e-3p, hsa-miR-518f-3p, hsa-miR-532-3p, hsa-miR-542-3p, hsa-miR-543, hsa-miR-544b, hsa-miR-551b-3p, hsa-miR-629-3p, hsa-miR-668-3p, hsa-miR-764, hsa-miR-944

microRNA set: MTCH2
